Organism: Homo sapiens
Source: Enrichr library ARCHS4 TFs Coexp
Set type: genes whose expression correlates most with the named gene across public RNA-seq samples
Resource: http://amp.pharm.mssm.edu/archs4

Genes (299):
AACSP1, AANAT, AASS, ABHD18, AC005776.1, AC010240.2, AC016549.1, AC016894.1, AC069257.6, AC073072.1, AC083899.3, AC156455.2, ADCY10P1, ADNP2, AGO1, AK3P5, AKR1B10P2, ALOX12P2, APOO, ARL17B, ATRX, BNIP3P17, BRCC3P1, C1QTNF9, C3orf49,
CALHM1, CASP2, CBX5, CC2D2A, CCDC138, CCDC150, CCDC169, CCDC77, CCNE2, CDK1, CENPE, CENPK, CENPN, CENPU, CEP135, CFAP97, CHEK1, CKS1B, CKS2, CT55, CTB-51E13.1, CTBP2P8, CTD-2266L18.1, CTD-2554C21.2, CTD-2568A17.1,
CWC27, CXADR, DACH1, DCLRE1C, DCST2, DDIAS, DELEC1, DEPDC1B, DNA2, DNAAF5, DNTTIP2, DPH6, DPY19L2, DPY30, DTL, DYNAP, EEF1E1, EFCAB10, EFCAB3, EGR1, EIF4E, ENPP7P8, ERVMER34-1, ESCO2, ETNK1,
EXOSC8, FAM117B, FAM171B, FAM186B, FAM204BP, FANCD2, FANCL, FDFT1, FGF13, FOXL2NB, G2E3, GAPDHP55, GCC1, GDF11, GEN1, GFRA3, GINS1, GINS2, GJC1, GLB1L3, GLDC, GLYATL1P2, GMNN, GRTP1, GTF2H2C_2,
H2AZ1, HACD3, HAUS1, HAUS5, HAUS8, HELLS, HMGB1, HRK, HTRA4, IFIT6P, IGSF11, ILF2, JADE1, KIF20B, KIF7, KLHL23, KNOP1, KNTC1, LDHAL6CP, LDHB, LINC00431, LRRC4C, LRRC58, LSM3, LSM5,
MAD2L1, MAPK1IP1L, MCM7, MED9, MEGF10, METTL6, MMS22L, MORF4L1, MPHOSPH9, MRPL13, MRPL39, MRPL50, MSH6, MTCO1P11, MTCO2P27, NAA15, NAE1, NANOG, NASP, NDUFB4, NIFK, NR2C1, NUP155, NUP42, NXPH2,
OBI1, OIP5, OLA1P3, OTOA, PAICS, PCBD2, PCF11, PCLAF, PCNX1, PHIP, PIMREG, PLCH1, POGLUT1, PPP6C, PRIM1, PSMA3, PSMB5, PTBP2, QTRT2, RAD52, RAD54B, RAN, RANBP17, RBIS, RFC4,
RIF1, RMI1, RNASEH2A, RP1-179N16.3, RP1-223H12.5, RP1-37M3.8, RP11-107K17.2, RP11-1267H10.2, RP11-157K17.5, RP11-24B13.2, RP11-307A17.2, RP11-33B1.1, RP11-345I18.4, RP11-361M10.3, RP11-368J21.3, RP11-393I2.2, RP11-3K24.3, RP11-453N18.1, RP11-455G16.1, RP11-464D20.2, RP11-480I12.9, RP11-490K7.4, RP11-569A2.2, RP11-606P2.1, RP11-611L7.2,
RP11-99A14.1, RP3-363L9.1, RP5-1142J19.2, RPL23AP52, RPL35AP31, RPP30, RRP15, SARNP, SETP12, SGO1, SINHCAF, SKA1, SKA2, SLC25A21, SLC9A6, SMG1P6, SMIM10, SMN1, SMN2, SMU1, SNRPE, SNRPF, SNRPG, SNX13, SPMIP11,
SPRTN, SRBD1, SRP9, SRSF3, SRSF6, SRSF7, SSB, STRN3, SUGT1, SUMO1, TAFA1, TARBP1, TBL1XR1, TEX35, TGIF2P1, TIMCC, TLCD3A, TMEM97, TMPRSS11GP, TMSB15A, TOMM5, TRBV26OR9-2, TRIM59, TSPAN6, TTC21B,
TTC5, TVP23CP1, TXLNG, TYRO3, UBE2T, UPRT, USP29, USP9YP21, VEZT, VSIG10, VSX1, WDR12, WTAP, XRCC2, XRRA1, XX-CR54.1, ZCCHC4, ZDHHC13, ZDHHC15, ZFP2, ZFP42, ZGRF1, ZNF10, ZNF107, ZNF195,
ZNF207, ZNF233, ZNF271P, ZNF284, ZNF286A, ZNF286B, ZNF345, ZNF426, ZNF442, ZNF480, ZNF486, ZNF519, ZNF564, ZNF605, ZNF669, ZNF7, ZNF702P, ZNF714, ZNF738, ZNF814, ZNF90, ZNF91, ZNHIT3, ZYG11A

Gene list: ZNF695 human tf ARCHS4 coexpression
